MAP kinase kinase activity
Saccharomyces cerevisiae S288C, Gene Ontology annotations

Catalysis of the concomitant phosphorylation of threonine (T) and tyrosine (Y) residues in a T-X-Y motif in the activation loop of a MAP kinase (MAPK) substrate.

Identifier: GO:0004708
Synonyms: ERK activator kinase activity; MAPK activator activity; MAPKK activity
Parent terms: is a protein serine/threonine/tyrosine kinase activity
Aspect: molecular function
Evidence codes: IBA biological aspect of ancestor; IDA direct assay; IEA electronic annotation; IMP mutant phenotype; ISS sequence or structural similarity

Genes annotated directly (5):
- MKK1 (mitogen-activated protein kinase kinase MKK1): enables, IEA; IBA; ISS PMID:8386320
- MKK2 (putative mitogen-activated protein kinase kinase MKK2): enables, IEA; IBA; ISS PMID:8386320
- MPS1 (serine/threonine/tyrosine protein kinase MPS1): enables, IEA
- PBS2 (mitogen-activated protein kinase kinase PBS2): enables, IMP PMID:7624781; IMP (part of p38MAPK cascade; part of cellular hyperosmotic response) PMID:7624781; IEA; IBA; 1 more
- STE7 (mitogen-activated protein kinase kinase STE7): enables, IDA (has input FUS3) PMID:8384702; IDA (part of pheromone response MAPK cascade) PMID:8384702; IDA (part of response to pheromone triggering conjugation with cellular fusion; has input KSS1) PMID:8668180; IEA; 1 more
